Organism: Dictyostelium discoideum
Source: Gene Ontology annotations
Aspect: molecular function
Evidence codes: IBA biological aspect of ancestor; IDA direct assay; IEA electronic annotation

Genes annotated directly (1):
- pgtA (GlcNAc transferase): enables, IDA (has input fpaA; has input UniProtKB:Q557E4) PMID:8662604; IBA

Genes annotated directly: enables, IEA (10):
- fut1 (hypothetical protein)
- fut10 (hypothetical protein)
- fut11 (LamG-like jellyroll fold domain-containing protein)
- fut2 (hypothetical protein)
- fut3 (hypothetical protein)
- fut4 (hypothetical protein)
- fut5 (hypothetical protein)
- fut6 (hypothetical protein)
- fut7 (hypothetical protein)
- fut9 (hypothetical protein)

Further genes annotated to more specific terms (3):
DDB_G0278473, fut8, spyA

GO term: fucosyltransferase activity
Catalysis of the transfer of a fucosyl group to an acceptor molecule, typically another carbohydrate or a lipid.
Identifier: GO:0008417
Parent terms: is a hexosyltransferase activity
Child terms with annotated genes: alpha-(1,2)-fucosyltransferase activity (1); alpha-(1->3)-fucosyltransferase activity (10); alpha-(1->6)-fucosyltransferase activity (2); peptide-O-fucosyltransferase activity (1)
